GO term: positive regulation of mitochondrial calcium ion concentration
Species: Sus scrofa
Database: Gene Ontology annotations
Description: Any process that increases the concentration of calcium ions in mitochondria.
Identifier: GO:0051561
Synonyms: elevation of calcium ion concentration in mitochondria; elevation of calcium ion concentration in mitochondrion; elevation of mitochondrial calcium ion concentration; mitochondrial calcium ion concentration elevation
Parent terms: is a mitochondrial calcium ion homeostasis
Aspect: biological process
Evidence codes: IBA biological aspect of ancestor; IEA electronic annotation

Genes annotated directly (1):
- MCUR1 (mitochondrial calcium uniporter regulator 1): involved in, IBA; IEA

Genes annotated directly: involved in, IEA (5):
MCU, SLC25A23, MICU2, TGM2, RAP1GDS1
